Relations of Homo sapiens NDUFB11 in curated interaction databases, through Pathway Commons

NDUFB11 interacts with ABCB10 (BioGRID) [PMID 22939629]; ABCD3 (BioGRID) [PMID 22939629]; ACAD9 (IntAct/BioGRID) [PMID 28514442, 33961781]; AIFM1 (IntAct/BioGRID) [PMID 29568061]; APLNR (BioGRID) [PMID 33961781]; APOOL (BioGRID) [PMID 27499296]; ATP5F1B (BioGRID) [PMID 31536960]; BAG6 (BioGRID) [PMID 21900206]; BCAP31 (BioGRID) [PMID 31206022]; CLDN7 (IntAct/BioGRID) [PMID 32296183]; COX4I1 (BioGRID) [PMID 34079125]; CRELD2 (IntAct) [PMID 21900206]; CYSTM1 (BioGRID) [PMID 22939629]; DNAJC30 (IntAct/BioGRID) [PMID 28514442, 33957083, 33961781]; EBP (IntAct/BioGRID) [PMID 32296183]; ECSIT (IntAct/BioGRID) [PMID 24344204, 33961781]; EIF4A1 (BioGRID) [PMID 22939629]; FATE1 (IntAct/BioGRID) [PMID 25416956, 32296183]; GJB1 (IntAct/BioGRID) [PMID 32296183]; GPR101 (IntAct/BioGRID) [PMID 32296183]; GPR152 (IntAct/BioGRID) [PMID 32296183]; GPR42 (IntAct/BioGRID) [PMID 32296183]; HIBADH (IntAct/BioGRID) [PMID 32296183]; HSCB (IntAct/BioGRID) [PMID 28380382]; ITFG1 (BioGRID) [PMID 25437307].
NDUFB11 interacts with KSR2 (IntAct/BioGRID) [PMID 32707033]; LAMTOR3 (BioGRID) [PMID 22939629]; MARS2 (BioGRID) [PMID 33961781]; MCCC2 (BioGRID) [PMID 31536960]; MT-ND1 (IntAct/BioGRID) [PMID 19688755, 28514442, 33961781]; MT-ND2 (BioGRID) [PMID 33961781]; MT-ND4 (IntAct/BioGRID) [PMID 19688755, 28514442, 33961781]; MT-ND5 (IntAct/BioGRID) [PMID 28514442, 33961781]; NDUFA1 (BioGRID) [PMID 33961781]; NDUFA10 (IntAct/BioGRID) [PMID 19688755, 28514442, 33961781]; NDUFA11 (IntAct/BioGRID) [PMID 19688755, 24344204, 33961781]; NDUFA12 (IntAct/BioGRID) [PMID 19688755, 24344204, 28514442, 33961781]; NDUFA13 (IntAct/BioGRID) [PMID 19688755, 33961781]; NDUFA2 (IntAct/BioGRID) [PMID 19688755, 22939629, 28514442, 33961781]; NDUFA3 (IntAct/BioGRID) [PMID 28514442, 33961781]; NDUFA4 (IntAct/BioGRID) [PMID 19688755, 27499296]; NDUFA5 (IntAct/BioGRID) [PMID 19688755, 31536960, 33961781]; NDUFA6 (IntAct/BioGRID) [PMID 12611891, 19688755, 28514442, 33961781]; NDUFA7 (IntAct/BioGRID) [PMID 19688755, 28514442, 33961781]; NDUFA8 (IntAct) [PMID 19688755]; NDUFA9 (IntAct/BioGRID) [PMID 19688755, 24344204, 28514442, 33961781]; NDUFAB1 (BioGRID) [PMID 33961781]; NDUFAF1 (IntAct/BioGRID) [PMID 24344204, 28514442, 33961781]; NDUFAF3 (BioGRID) [PMID 22939629]; NDUFB1 (IntAct/BioGRID) [PMID 28514442, 33961781].
NDUFB11 interacts with NDUFB10 (IntAct/BioGRID) [PMID 19688755, 22939629, 28514442, 31536960, 33961781]; NDUFB3 (IntAct/BioGRID) [PMID 19688755, 28514442, 33961781]; NDUFB4 (IntAct/BioGRID) [PMID 28514442, 33961781]; NDUFB5 (IntAct/BioGRID) [PMID 19688755, 28514442, 33961781]; NDUFB6 (IntAct/BioGRID) [PMID 28514442, 33961781]; NDUFB7 (IntAct/BioGRID) [PMID 19688755, 28514442, 33961781]; NDUFB8 (IntAct/BioGRID) [PMID 19688755, 22939629, 28514442, 33961781]; NDUFB9 (IntAct/BioGRID) [PMID 19688755, 28514442, 31536960, 33961781]; NDUFC2 (IntAct/BioGRID) [PMID 19688755, 28514442, 33961781]; NDUFS1 (IntAct/BioGRID) [PMID 19688755, 28514442, 33961781]; NDUFS2 (IntAct/BioGRID) [PMID 19688755, 28514442, 33961781]; NDUFS3 (IntAct/BioGRID) [PMID 19688755, 24344204, 27499296, 28514442, 33961781]; NDUFS4 (IntAct/BioGRID) [PMID 19688755, 28514442, 33961781]; NDUFS5 (IntAct/BioGRID) [PMID 19688755, 24344204, 28514442, 33961781]; NDUFS6 (IntAct/BioGRID) [PMID 19688755, 28514442, 33961781]; NDUFS7 (IntAct/BioGRID) [PMID 19688755, 28514442, 33961781]; NDUFS8 (IntAct/BioGRID) [PMID 19688755, 28514442, 33961781]; NDUFV1 (IntAct/BioGRID) [PMID 19688755, 28514442, 33961781]; NDUFV2 (IntAct/BioGRID) [PMID 19688755, 28514442, 33961781]; NDUFV3 (IntAct/BioGRID) [PMID 19688755, 28514442, 33961781]; NUAK1 (IntAct/BioGRID) [PMID 32707033]; OMA1 (IntAct) [PMID 31617661]; P4HB (BioGRID) [PMID 31536960]; PARL (IntAct/BioGRID) [PMID 31617661]; PIP4P1 (BioGRID) [PMID 33961781].
NDUFB11 interacts with PLEKHA4 (BioGRID) [PMID 31091453]; PMAIP1 (BioGRID) [PMID 32913203]; PPBP (IntAct/BioGRID) [PMID 21900206]; RAB5C (IntAct/BioGRID) [PMID 26496610]; RNF4 (BioGRID) [PMID 29180619]; SDHB (BioGRID) [PMID 22939629]; SFXN1 (BioGRID) [PMID 34079125]; SLC25A12 (BioGRID) [PMID 32877691]; SLC25A51 (BioGRID) [PMID 32877691]; SUCO (IntAct/BioGRID) [PMID 26496610]; SURF4 (BioGRID) [PMID 22939629]; TGOLN2 (BioGRID) [PMID 35696571]; TIMMDC1 (IntAct/BioGRID) [PMID 32296183, 33961781]; TMEM126B (IntAct/BioGRID) [PMID 28514442, 33961781]; TMEM185A (BioGRID) [PMID 33961781]; TMX1 (BioGRID) [PMID 22939629]; TPP1 (BioGRID) [PMID 31536960]; TXNDC5 (BioGRID) [PMID 22939629]; UQCRB (BioGRID) [PMID 22939629]; VAPA (IntAct/BioGRID) [PMID 26496610]; VAPB (BioGRID) [PMID 33961781]; VIRMA (BioGRID) [PMID 29507755]; ZYG11B (BioGRID) [PMID 33961781].
NDUFB11 is affected by FAD (IntAct) [PMID 14681455, 16756485, 16828051, 24344204, 30030361]; FMN(3-) (IntAct) [PMID 14681455, 16756485, 16828051, 24344204, 30030361]; Fe2S2 iron-sulfur cluster (IntAct) [PMID 14681455, 16756485, 16828051, 24344204, 30030361]; Fe4S4 iron-sulfur cluster (IntAct) [PMID 14681455, 16756485, 16828051, 24344204, 30030361]; iron-sulfur cluster (IntAct) [PMID 14681455, 16756485, 16828051, 24344204, 30030361].
NDUFB11 is in a complex with MT-ND1 (IntAct/CORUM) [PMID 12611891, 14681455, 16756485, 16828051, 24344204, 30030361]; MT-ND2 (IntAct/CORUM) [PMID 12611891, 14681455, 16756485, 16828051, 24344204, 30030361]; MT-ND3 (IntAct/CORUM) [PMID 12611891, 14681455, 16756485, 16828051, 24344204, 30030361]; MT-ND4 (IntAct/CORUM) [PMID 14681455, 15317750, 16756485, 16828051, 24344204, 30030361]; MT-ND4L (IntAct/CORUM) [PMID 12611891, 14681455, 16756485, 16828051, 24344204, 30030361]; MT-ND5 (IntAct/CORUM) [PMID 12611891, 14681455, 15317750, 16756485, 16828051, 24344204 and 1 more]; MT-ND6 (IntAct/CORUM) [PMID 12611891, 14681455, 16756485, 16828051, 24344204, 30030361]; NDUFA1 (IntAct/CORUM) [PMID 12611891, 14681455, 16756485, 16828051, 24344204, 30030361]; NDUFA10 (IntAct/CORUM) [PMID 12611891, 14681455, 16756485, 16828051, 24344204, 30030361]; NDUFA11 (IntAct/CORUM) [PMID 12611891, 14681455, 16756485, 16828051, 24344204, 30030361]; NDUFA12 (IntAct/CORUM) [PMID 12611891, 14681455, 16756485, 16828051, 24344204, 30030361]; NDUFA13 (IntAct/CORUM) [PMID 12611891, 14681455, 16756485, 16828051, 24344204, 30030361]; NDUFA2 (IntAct/CORUM) [PMID 12611891, 14681455, 16756485, 16828051, 24344204, 30030361]; NDUFA3 (IntAct/CORUM) [PMID 12611891, 14681455, 16756485, 16828051, 24344204, 30030361]; NDUFA4 (CORUM) [PMID 12611891, 15317750]; NDUFA5 (IntAct/CORUM) [PMID 12611891, 14681455, 16756485, 16828051, 24344204, 30030361]; NDUFA6 (IntAct/CORUM) [PMID 12611891, 14681455, 16756485, 16828051, 24344204, 30030361]; NDUFA7 (IntAct/CORUM) [PMID 12611891, 14681455, 16756485, 16828051, 24344204, 30030361]; NDUFA8 (IntAct/CORUM) [PMID 12611891, 14681455, 16756485, 16828051, 24344204, 30030361]; NDUFA9 (IntAct/CORUM) [PMID 12611891, 14681455, 16756485, 16828051, 24344204, 30030361]; NDUFAB1 (IntAct/CORUM) [PMID 12611891, 14681455, 15317750, 16756485, 16828051, 24344204 and 1 more]; NDUFB1 (IntAct/CORUM) [PMID 12611891, 14681455, 15317750, 16756485, 16828051, 24344204 and 1 more]; NDUFB10 (IntAct/CORUM) [PMID 12611891, 14681455, 15317750, 16756485, 16828051, 24344204 and 1 more]; NDUFB2 (IntAct/CORUM) [PMID 12611891, 14681455, 15317750, 16756485, 16828051, 24344204 and 1 more]; NDUFB3 (IntAct/CORUM) [PMID 12611891, 14681455, 15317750, 16756485, 16828051, 24344204 and 1 more].
NDUFB11 is in a complex with NDUFB4 (IntAct/CORUM) [PMID 12611891, 14681455, 15317750, 16756485, 16828051, 24344204 and 1 more]; NDUFB5 (IntAct/CORUM) [PMID 12611891, 14681455, 15317750, 16756485, 16828051, 24344204 and 1 more]; NDUFB6 (IntAct/CORUM) [PMID 12611891, 14681455, 15317750, 16756485, 16828051, 24344204 and 1 more]; NDUFB7 (IntAct/CORUM) [PMID 12611891, 14681455, 15317750, 16756485, 16828051, 24344204 and 1 more]; NDUFB8 (IntAct/CORUM) [PMID 12611891, 14681455, 15317750, 16756485, 16828051, 24344204 and 1 more]; NDUFB9 (IntAct/CORUM) [PMID 12611891, 14681455, 15317750, 16756485, 16828051, 24344204 and 1 more]; NDUFC1 (IntAct/CORUM) [PMID 12611891, 14681455, 16756485, 16828051, 24344204, 30030361]; NDUFC2 (IntAct/CORUM) [PMID 12611891, 14681455, 15317750, 16756485, 16828051, 24344204 and 1 more]; NDUFS1 (IntAct/CORUM) [PMID 12611891, 14681455, 16756485, 16828051, 24344204, 30030361]; NDUFS2 (IntAct/CORUM) [PMID 12611891, 14681455, 16756485, 16828051, 24344204, 30030361]; NDUFS3 (IntAct/CORUM) [PMID 12611891, 14681455, 16756485, 16828051, 24344204, 30030361]; NDUFS4 (IntAct/CORUM) [PMID 12611891, 14681455, 16756485, 16828051, 24344204, 30030361]; NDUFS5 (IntAct/CORUM) [PMID 12611891, 14681455, 16756485, 16828051, 24344204, 30030361]; NDUFS6 (IntAct/CORUM) [PMID 12611891, 14681455, 16756485, 16828051, 24344204, 30030361]; NDUFS7 (IntAct/CORUM) [PMID 12611891, 14681455, 16756485, 16828051, 24344204, 30030361]; NDUFS8 (IntAct/CORUM) [PMID 12611891, 14681455, 16756485, 16828051, 24344204, 30030361]; NDUFV1 (IntAct/CORUM) [PMID 12611891, 14681455, 16756485, 16828051, 24344204, 30030361]; NDUFV2 (IntAct/CORUM) [PMID 12611891, 14681455, 16756485, 16828051, 24344204, 30030361]; NDUFV3 (IntAct/CORUM) [PMID 12611891, 14681455, 16756485, 16828051, 24344204, 30030361].